Organism: Homo sapiens
Source: Gene Ontology annotations
Aspect: biological process
Evidence codes: IBA biological aspect of ancestor; IC inferred by curator; IDA direct assay; IEA electronic annotation; IMP mutant phenotype; NAS non-traceable author statement; TAS traceable author statement

Genes annotated directly (11):
- POLG (DNA polymerase gamma, catalytic subunit): involved in, IDA PMID:19837034; IDA PMID:26446790; IMP PMID:26554610; TAS; 2 more
- RRM2B (ribonucleotide reductase regulatory TP53 inducible subunit M2B): involved in, IMP PMID:17486094
- RRM1 (ribonucleotide reductase catalytic subunit M1): involved in, IMP PMID:17486094; IEA
- MGME1: involved in, IMP PMID:23313956; TAS; IBA
- SSBP1 (single stranded DNA binding protein 1): involved in, IDA PMID:26446790
- POLRMT: involved in, TAS
- DNA2: involved in, IDA PMID:18995831; IDA PMID:19487465
- PRIMPOL (primase and DNA directed polymerase): involved in, IMP PMID:24207056; IBA; IEA
- RNASEH1 (ribonuclease H1): involved in, IBA
- POLG2 (DNA polymerase gamma 2, accessory subunit): involved in, IDA PMID:19837034; IC PMID:26123486; IDA PMID:26446790; IBA; 1 more
- TWNK (twinkle mtDNA helicase): involved in, NAS PMID:12975372; IMP PMID:18971204; IBA; IEA

Shown not to apply (1):
- TEFM: involved in, IMP PMID:21278163

Complexes and other annotated entities (2):
- Mitochondrial DNA polymerase gamma complex: involved in, IDA PMID:19837034
- Ribonucleoside-diphosphate reductase RR1 complex, RRM2B variant: involved in, IMP PMID:17486094

GO term: mitochondrial DNA replication
The process in which new strands of DNA are synthesized in the mitochondrion.
Identifier: GO:0006264
Synonyms: mtDNA replication; replication of mitochondrial DNA
Parent terms: is a DNA-templated DNA replication; is a mitochondrial DNA metabolic process
